hydrogen peroxide channel activity
Canis lupus familiaris, Gene Ontology annotations

Enables the energy-independent facilitated diffusion of H2O2 through a transmembrane aqueous pore or channel.

Identifier: GO:0140070
Parent terms: is a channel activity
Aspect: molecular function
Evidence codes: IEA electronic annotation

Genes annotated directly (3):
- AQP11 (aquaporin 11): enables, IEA
- AQP9 (aquaporin 9): enables, IEA
- AQP1 (aquaporin 1): enables, IEA
